Organism: Homo sapiens
Source: SynGO

Annotated genes (31):
- CADM1 (cell adhesion molecule 1): PMID 18003830 (intacttissue, nonneuron, cellfree, confocal, wb, generic, antibody)
- CDH10 (cadherin 10): PMID 28957665 (cultneuron, nonneuron, confocal, generic, overexpression)
- CDH6 (cadherin 6): PMID 28957665 (cultneuron, nonneuron, confocal, generic, overexpression)
- CDH9 (cadherin 9): PMID 21867881 (intacttissue, cultneuron, nonneuron, em, confocal, rnai, overexpression, antibody); PMID 28957665 (cultneuron, nonneuron, confocal, generic, overexpression)
- EFNA5 (ephrin A5): PMID 22275477 (intacttissue, wb, generic, ip, generic, knockout)
- EPHA3 (EPH receptor A3): PMID 22275477 (intacttissue, nonneuron, confocal, ip, knockout, overexpression)
- FLRT3 (fibronectin leucine rich transmembrane protein 3): PMID 22405201 (cultneuron, nonneuron, confocal, rnai, overexpression)
- GPC4 (glypican 4): PMID 23911103 (cultneuron, confocal, overexpression, antibody)
- IGSF9B (immunoglobulin superfamily member 9B): PMID 23751499 (cultneuron, confocal, patchclamp, rnai, overexpression)
- IL1RAP (interleukin 1 receptor accessory protein): PMID 22357843 (nonneuron, confocal, overexpression); PMID 22357843 (nonneuron, confocal, overexpression)
- ITGA3 (integrin subunit alpha 3): PMID 28386022 (intacttissue, em, confocal, knockout)
- LRFN3 (leucine rich repeat and fibronectin type III domain containing 3): PMID 18227064 (intacttissue, cultneuron, em, confocal, overexpression, antibody)
- LRFN4 (leucine rich repeat and fibronectin type III domain containing 4): PMID 20410109 (cultneuron, confocal, overexpression)
- LRFN5 (leucine rich repeat and fibronectin type III domain containing 5): PMID 27225731 (cultneuron, nonneuron, cellfree, confocal, wb, generic, overexpression, antagonist, antibody)
- LRRC4 (leucine rich repeat containing 4): PMID 16980967 (intacttissue, cultneuron, nonneuron, em, confocal, overexpression, antibody)
- LRRC4B (leucine rich repeat containing 4B): PMID 19252495 (cultneuron, nonneuron, confocal, overexpression, antibody)
- LRRC4C (leucine rich repeat containing 4C): PMID 25411505 (intacttissue, em, field, wb, generic, knockout, antibody)
- NCAM1 (neural cell adhesion molecule 1): PMID 7961669 (nonneuron, cellfree, generic, overexpression)
- NLGN1 (neuroligin 1): PMID 12796785 (nonneuron, confocal, overexpression)
- NRG1 (neuregulin 1): PMID 10686589 (intacttissue, nonneuron, em, generic, overexpression, antagonist, antibody)
- NRXN1 (neurexin 1): PMID 12796785 (nonneuron, confocal, overexpression)
- NTNG1 (netrin G1): PMID 25411505 (intacttissue, em, field, wb, generic, knockout, antibody)
- NTNG2 (netrin G2): PMID 16980967 (intacttissue, cultneuron, nonneuron, confocal, overexpression, antibody)
- PCDH17 (protocadherin 17): PMID 23684785 (intacttissue, cellfree, em, wffluo, patchclamp, ip, knockout, overexpression)
- PTPRD (protein tyrosine phosphatase receptor type D): PMID 20139422 (cultneuron, nonneuron, confocal, overexpression, antibody); PMID 27225731 (cultneuron, nonneuron, confocal, overexpression, antibody); PMID 23345436 (cultneuron, nonneuron, confocal, rnai, overexpression)
- PTPRF (protein tyrosine phosphatase receptor type F): PMID 20139422 (cultneuron, nonneuron, confocal, overexpression, antibody); PMID 26321637 (cultneuron, nonneuron, confocal, overexpression); PMID 27225731 (cultneuron, nonneuron, confocal, overexpression, antibody)
- PTPRS (protein tyrosine phosphatase receptor type S): PMID 20139422 (cultneuron, nonneuron, confocal, overexpression, antibody); PMID 27225731 (cultneuron, nonneuron, confocal, overexpression, antibody); PMID 23345436 (cultneuron, nonneuron, confocal, rnai, overexpression)
- SLITRK1 (SLIT and NTRK like family member 1): PMID 23345436 (cultneuron, nonneuron, confocal, overexpression)
- SLITRK2 (SLIT and NTRK like family member 2): PMID 23345436 (cultneuron, nonneuron, confocal, overexpression)
- SLITRK3 (SLIT and NTRK like family member 3): PMID 23345436 (cultneuron, nonneuron, confocal, overexpression)
- SPARCL1 (SPARC like 1): PMID 26771491 (intacttissue, cultneuron, nonneuron, confocal, generic, knockout, overexpression, antibody)

Synaptic term: synapse adhesion between pre- and post-synapse
GO term: GO:0099560
